# LACAT1 (lung adenocarcinoma-associated transcript 1)

Organism: Homo sapiens
Source: LncTarD

Negatively regulated targets (1):
- miR-4301: Oral squamous cell carcinoma, sponge, cell proliferation(+);apoptosis process(-); PMID 30964168
